Phenotype: Frontal lobe dementia
Species: Homo sapiens
Database: Human Phenotype Ontology gene annotations
Identifier: HP:0000727
Parent terms: is a Dementia

Genes with this phenotype in their diseases (19):
- PSEN1 (presenilin 1): semantic dementia (OMIM:600274)
- TREM2 (triggering receptor expressed on myeloid cells 2): Nasu-Hakola disease (ORPHA:2770, very frequent); polycystic lipomembranous osteodysplasia with sclerosing leukoencephalopathy 1 (OMIM:221770)
- PARK7 (Parkinsonism associated deglycase): Young-onset Parkinson disease (ORPHA:2828, very rare)
- CSF1R (colony stimulating factor 1 receptor): leukoencephalopathy, diffuse hereditary, with spheroids 1 (OMIM:221820)
- PRKN (parkin RBR E3 ubiquitin protein ligase): Young-onset Parkinson disease (ORPHA:2828, very rare)
- PODXL (podocalyxin like): Young-onset Parkinson disease (ORPHA:2828, very rare)
- FTL (ferritin light chain): Neuroferritinopathy (ORPHA:157846, very rare)
- VPS13C (vacuolar protein sorting 13 homolog C): Young-onset Parkinson disease (ORPHA:2828, very rare)
- TYROBP (transmembrane immune signaling adaptor TYROBP): Nasu-Hakola disease (ORPHA:2770, very frequent); polycystic lipomembranous osteodysplasia with sclerosing leukoencephalopathy 1 (OMIM:221770)
- LRRK2 (leucine rich repeat kinase 2): Young-onset Parkinson disease (ORPHA:2828, very rare)
- UCHL1 (ubiquitin C-terminal hydrolase L1): Young-onset Parkinson disease (ORPHA:2828, very rare)
- CHCHD10 (coiled-coil-helix-coiled-coil-helix domain containing 10): frontotemporal dementia and/or amyotrophic lateral sclerosis 2 (OMIM:615911)
- HTRA2 (HtrA serine peptidase 2): Young-onset Parkinson disease (ORPHA:2828, very rare)
- PINK1 (PTEN induced kinase 1): Young-onset Parkinson disease (ORPHA:2828, very rare)
- MAPT (microtubule associated protein tau): semantic dementia (OMIM:600274)
- SNCA (synuclein alpha): Young-onset Parkinson disease (ORPHA:2828, very rare)
- DNAJC6 (DnaJ heat shock protein family (Hsp40) member C6): Young-onset Parkinson disease (ORPHA:2828, very rare)
- TBP (TATA-box binding protein): spinocerebellar ataxia type 17 (OMIM:607136)
- SYNJ1 (synaptojanin 1): Young-onset Parkinson disease (ORPHA:2828, very rare)
